microRNA set: Phf6
Species: Mus musculus
Database: miEAA, TransmiR Transcription factors precursor

microRNAs (11):
- mmu-mir-3084-2
- mmu-mir-3572
- mmu-mir-7089
- mmu-mir-7015
- mmu-mir-7038
- mmu-mir-1966
- mmu-mir-6236
- mmu-mir-186
- mmu-mir-8097
- mmu-mir-6964
- mmu-mir-101c
